IKZF1 (IKAROS family zinc finger 1) (part 3 of 8)
Homo sapiens, GTRD 20.06

Method: at least one ChIP-seq meta-cluster of the factor in the promoter, -1000 to +100 bp from the transcription start site

Bound genes, continued:
ENSG00000159239, ENSG00000159247, ENSG00000163156, ENSG00000163602, ENSG00000164053, ENSG00000165121, ENSG00000166272, ENSG00000166848, ENSG00000166984, ENSG00000167807, ENSG00000169084, ENSG00000169093, ENSG00000169662, ENSG00000170919, ENSG00000171570, ENSG00000171714, ENSG00000172014, ENSG00000173366, ENSG00000174840, ENSG00000175170, ENSG00000175779, ENSG00000176007, ENSG00000176124, ENSG00000176222, ENSG00000176232,
ENSG00000176659, ENSG00000176700, ENSG00000176857, ENSG00000176882, ENSG00000176912, ENSG00000177337, ENSG00000177418, ENSG00000177738, ENSG00000177822, ENSG00000178082, ENSG00000178130, ENSG00000178636, ENSG00000178882, ENSG00000179082, ENSG00000180071, ENSG00000180385, ENSG00000181135, ENSG00000181222, ENSG00000182057, ENSG00000182109, ENSG00000182621, ENSG00000183586, ENSG00000183674, ENSG00000184055, ENSG00000184220,
ENSG00000185168, ENSG00000185834, ENSG00000186076, ENSG00000186152, ENSG00000186184, ENSG00000186301, ENSG00000186448, ENSG00000186543, ENSG00000186854, ENSG00000187172, ENSG00000187534, ENSG00000188002, ENSG00000188185, ENSG00000188223, ENSG00000188280, ENSG00000188831, ENSG00000188850, ENSG00000188985, ENSG00000196096, ENSG00000196295, ENSG00000196605, ENSG00000196741, ENSG00000196826, ENSG00000196951, ENSG00000197099,
ENSG00000197182, ENSG00000197536, ENSG00000197670, ENSG00000197912, ENSG00000197943, ENSG00000198106, ENSG00000198948, ENSG00000200084, ENSG00000200966, ENSG00000201078, ENSG00000201533, ENSG00000201581, ENSG00000201827, ENSG00000202249, ENSG00000202360, ENSG00000203307, ENSG00000203441, ENSG00000203497, ENSG00000203546, ENSG00000203706, ENSG00000203709, ENSG00000203761, ENSG00000203804, ENSG00000204003, ENSG00000204053,
ENSG00000204055, ENSG00000204060, ENSG00000204188, ENSG00000204365, ENSG00000204422, ENSG00000204528, ENSG00000204685, ENSG00000204709, ENSG00000204860, ENSG00000204872, ENSG00000205018, ENSG00000205056, ENSG00000205360, ENSG00000205361, ENSG00000205414, ENSG00000205464, ENSG00000205534, ENSG00000205622, ENSG00000205625, ENSG00000205794, ENSG00000206120, ENSG00000206144, ENSG00000206145, ENSG00000206417, ENSG00000206828,
ENSG00000211643, ENSG00000211674, ENSG00000212127, ENSG00000212717, ENSG00000212978, ENSG00000213016, ENSG00000213025, ENSG00000213026, ENSG00000213028, ENSG00000213076, ENSG00000213117, ENSG00000213120, ENSG00000213148, ENSG00000213160, ENSG00000213204, ENSG00000213228, ENSG00000213279, ENSG00000213297, ENSG00000213310, ENSG00000213355, ENSG00000213443, ENSG00000213549, ENSG00000213560, ENSG00000213561, ENSG00000213673,
ENSG00000213711, ENSG00000213761, ENSG00000213888, ENSG00000213904, ENSG00000214106, ENSG00000214121, ENSG00000214141, ENSG00000214145, ENSG00000214189, ENSG00000214264, ENSG00000214265, ENSG00000214347, ENSG00000214366, ENSG00000214369, ENSG00000214439, ENSG00000214533, ENSG00000214534, ENSG00000214546, ENSG00000214559, ENSG00000214593, ENSG00000214646, ENSG00000214772, ENSG00000214796, ENSG00000214826, ENSG00000214900,
ENSG00000214999, ENSG00000215023, ENSG00000215067, ENSG00000215146, ENSG00000215154, ENSG00000215237, ENSG00000215296, ENSG00000215388, ENSG00000215440, ENSG00000215447, ENSG00000215464, ENSG00000215515, ENSG00000215720, ENSG00000215790, ENSG00000215811, ENSG00000215838, ENSG00000215878, ENSG00000216331, ENSG00000216775, ENSG00000217078, ENSG00000217094, ENSG00000217159, ENSG00000217372, ENSG00000217488, ENSG00000217801,
ENSG00000217862, ENSG00000218018, ENSG00000218226, ENSG00000218713, ENSG00000218803, ENSG00000219682, ENSG00000219928, ENSG00000219930, ENSG00000219993, ENSG00000220204, ENSG00000220412, ENSG00000220804, ENSG00000221031, ENSG00000221990, ENSG00000223282, ENSG00000223298, ENSG00000223401, ENSG00000223403, ENSG00000223421, ENSG00000223475, ENSG00000223478, ENSG00000223485, ENSG00000223498, ENSG00000223503, ENSG00000223508,
ENSG00000223511, ENSG00000223605, ENSG00000223635, ENSG00000223653, ENSG00000223716, ENSG00000223725, ENSG00000223734, ENSG00000223741, ENSG00000223745, ENSG00000223768, ENSG00000223782, ENSG00000223791, ENSG00000223797, ENSG00000223799, ENSG00000223804, ENSG00000223813, ENSG00000223843, ENSG00000223869, ENSG00000223910, ENSG00000223935, ENSG00000224032, ENSG00000224043, ENSG00000224078, ENSG00000224086, ENSG00000224093,
ENSG00000224128, ENSG00000224157, ENSG00000224183, ENSG00000224187, ENSG00000224220, ENSG00000224238, ENSG00000224311, ENSG00000224321, ENSG00000224322, ENSG00000224344, ENSG00000224358, ENSG00000224366, ENSG00000224412, ENSG00000224415, ENSG00000224467, ENSG00000224505, ENSG00000224535, ENSG00000224547, ENSG00000224565, ENSG00000224579, ENSG00000224604, ENSG00000224607, ENSG00000224614, ENSG00000224616, ENSG00000224647,
ENSG00000224666, ENSG00000224669, ENSG00000224680, ENSG00000224727, ENSG00000224769, ENSG00000224834, ENSG00000224836, ENSG00000224850, ENSG00000224888, ENSG00000224897, ENSG00000224963, ENSG00000224988, ENSG00000225018, ENSG00000225039, ENSG00000225046, ENSG00000225055, ENSG00000225063, ENSG00000225098, ENSG00000225122, ENSG00000225138, ENSG00000225170, ENSG00000225173, ENSG00000225193, ENSG00000225205, ENSG00000225209,
ENSG00000225365, ENSG00000225387, ENSG00000225407, ENSG00000225415, ENSG00000225416, ENSG00000225422, ENSG00000225463, ENSG00000225506, ENSG00000225511, ENSG00000225513, ENSG00000225591, ENSG00000225642, ENSG00000225670, ENSG00000225690, ENSG00000225720, ENSG00000225727, ENSG00000225730, ENSG00000225742, ENSG00000225760, ENSG00000225762, ENSG00000225779, ENSG00000225813, ENSG00000225832, ENSG00000225850, ENSG00000225864,
ENSG00000225871, ENSG00000225880, ENSG00000225885, ENSG00000225914, ENSG00000225935, ENSG00000225938, ENSG00000225969, ENSG00000225975, ENSG00000225978, ENSG00000225979, ENSG00000226005, ENSG00000226025, ENSG00000226032, ENSG00000226067, ENSG00000226096, ENSG00000226148, ENSG00000226200, ENSG00000226212, ENSG00000226233, ENSG00000226239, ENSG00000226386, ENSG00000226390, ENSG00000226405, ENSG00000226419, ENSG00000226420,
ENSG00000226435, ENSG00000226441, ENSG00000226472, ENSG00000226504, ENSG00000226510, ENSG00000226515, ENSG00000226536, ENSG00000226652, ENSG00000226659, ENSG00000226664, ENSG00000226668, ENSG00000226803, ENSG00000226804, ENSG00000226819, ENSG00000226822, ENSG00000226838, ENSG00000226853, ENSG00000226856, ENSG00000226859, ENSG00000226864, ENSG00000226905, ENSG00000226912, ENSG00000226942, ENSG00000226944, ENSG00000226945,
ENSG00000226968, ENSG00000227004, ENSG00000227028, ENSG00000227036, ENSG00000227038, ENSG00000227078, ENSG00000227110, ENSG00000227160, ENSG00000227179, ENSG00000227195, ENSG00000227198, ENSG00000227201, ENSG00000227243, ENSG00000227262, ENSG00000227432, ENSG00000227482, ENSG00000227486, ENSG00000227492, ENSG00000227499, ENSG00000227508, ENSG00000227540, ENSG00000227543, ENSG00000227589, ENSG00000227671, ENSG00000227706,
ENSG00000227710, ENSG00000227722, ENSG00000227745, ENSG00000227755, ENSG00000227766, ENSG00000227773, ENSG00000227775, ENSG00000227776, ENSG00000227790, ENSG00000227803, ENSG00000227832, ENSG00000227845, ENSG00000227910, ENSG00000227919, ENSG00000227925, ENSG00000227946, ENSG00000227959, ENSG00000228007, ENSG00000228015, ENSG00000228036, ENSG00000228043, ENSG00000228065, ENSG00000228067, ENSG00000228144, ENSG00000228161,
ENSG00000228175, ENSG00000228201, ENSG00000228225, ENSG00000228242, ENSG00000228261, ENSG00000228265, ENSG00000228274, ENSG00000228286, ENSG00000228288, ENSG00000228293, ENSG00000228312, ENSG00000228323, ENSG00000228327, ENSG00000228340, ENSG00000228350, ENSG00000228352, ENSG00000228393, ENSG00000228404, ENSG00000228430, ENSG00000228432, ENSG00000228481, ENSG00000228485, ENSG00000228512, ENSG00000228543, ENSG00000228616,
ENSG00000228624, ENSG00000228667, ENSG00000228737, ENSG00000228757, ENSG00000228782, ENSG00000228791, ENSG00000228801, ENSG00000228807, ENSG00000228816, ENSG00000228839, ENSG00000228848, ENSG00000228903, ENSG00000228933, ENSG00000228938, ENSG00000228953, ENSG00000228956, ENSG00000228958, ENSG00000229097, ENSG00000229140, ENSG00000229162, ENSG00000229167, ENSG00000229204, ENSG00000229207, ENSG00000229228, ENSG00000229276,
ENSG00000229282, ENSG00000229288, ENSG00000229289, ENSG00000229291, ENSG00000229334, ENSG00000229338, ENSG00000229386, ENSG00000229388, ENSG00000229407, ENSG00000229413, ENSG00000229421, ENSG00000229462, ENSG00000229473, ENSG00000229497, ENSG00000229498, ENSG00000229559, ENSG00000229582, ENSG00000229647, ENSG00000229666, ENSG00000229672, ENSG00000229694, ENSG00000229715, ENSG00000229723, ENSG00000229758, ENSG00000229766,
ENSG00000229782, ENSG00000229836, ENSG00000229862, ENSG00000229886, ENSG00000229906, ENSG00000229922, ENSG00000229931, ENSG00000229944, ENSG00000229970, ENSG00000229989, ENSG00000230021, ENSG00000230061, ENSG00000230067, ENSG00000230084, ENSG00000230098, ENSG00000230124, ENSG00000230137, ENSG00000230138, ENSG00000230140, ENSG00000230155, ENSG00000230161, ENSG00000230185, ENSG00000230201, ENSG00000230284, ENSG00000230295,
ENSG00000230310, ENSG00000230312, ENSG00000230313, ENSG00000230337, ENSG00000230385, ENSG00000230400, ENSG00000230428, ENSG00000230438, ENSG00000230478, ENSG00000230500, ENSG00000230501, ENSG00000230515, ENSG00000230530, ENSG00000230546, ENSG00000230555, ENSG00000230570, ENSG00000230607, ENSG00000230634, ENSG00000230641, ENSG00000230658, ENSG00000230690, ENSG00000230695, ENSG00000230703, ENSG00000230731, ENSG00000230783,
ENSG00000230821, ENSG00000230866, ENSG00000230899, ENSG00000230910, ENSG00000230918, ENSG00000230955, ENSG00000230980, ENSG00000231154, ENSG00000231160, ENSG00000231170, ENSG00000231188, ENSG00000231207, ENSG00000231210, ENSG00000231261, ENSG00000231265, ENSG00000231292, ENSG00000231294, ENSG00000231304, ENSG00000231310, ENSG00000231335, ENSG00000231344, ENSG00000231381, ENSG00000231392, ENSG00000231398, ENSG00000231424,
ENSG00000231441, ENSG00000231467, ENSG00000231471, ENSG00000231544, ENSG00000231547, ENSG00000231550, ENSG00000231584, ENSG00000231622, ENSG00000231703, ENSG00000231711, ENSG00000231747, ENSG00000231770, ENSG00000231793, ENSG00000231802, ENSG00000231808, ENSG00000231840, ENSG00000231856, ENSG00000231878, ENSG00000231881, ENSG00000231884, ENSG00000231906, ENSG00000231916, ENSG00000231933, ENSG00000232022, ENSG00000232044,
ENSG00000232065, ENSG00000232098, ENSG00000232104, ENSG00000232162, ENSG00000232200, ENSG00000232202, ENSG00000232298, ENSG00000232354, ENSG00000232412, ENSG00000232422, ENSG00000232445, ENSG00000232455, ENSG00000232487, ENSG00000232504, ENSG00000232532, ENSG00000232603, ENSG00000232633, ENSG00000232634, ENSG00000232654, ENSG00000232698, ENSG00000232722, ENSG00000232725, ENSG00000232743, ENSG00000232756, ENSG00000232791,
ENSG00000232807, ENSG00000232830, ENSG00000232874, ENSG00000232897, ENSG00000232903, ENSG00000232909, ENSG00000232912, ENSG00000232920, ENSG00000232947, ENSG00000232983, ENSG00000233008, ENSG00000233018, ENSG00000233058, ENSG00000233070, ENSG00000233081, ENSG00000233099, ENSG00000233108, ENSG00000233155, ENSG00000233203, ENSG00000233236, ENSG00000233246, ENSG00000233264, ENSG00000233268, ENSG00000233327, ENSG00000233396,
ENSG00000233410, ENSG00000233456, ENSG00000233473, ENSG00000233483, ENSG00000233487, ENSG00000233492, ENSG00000233509, ENSG00000233529, ENSG00000233547, ENSG00000233626, ENSG00000233639, ENSG00000233672, ENSG00000233674, ENSG00000233695, ENSG00000233703, ENSG00000233720, ENSG00000233723, ENSG00000233730, ENSG00000233792, ENSG00000233797, ENSG00000233806, ENSG00000233825, ENSG00000233836, ENSG00000233854, ENSG00000233871,
ENSG00000233877, ENSG00000233902, ENSG00000233908, ENSG00000233928, ENSG00000233937, ENSG00000233975, ENSG00000234008, ENSG00000234062, ENSG00000234076, ENSG00000234085, ENSG00000234142, ENSG00000234159, ENSG00000234174, ENSG00000234177, ENSG00000234193, ENSG00000234233, ENSG00000234261, ENSG00000234311, ENSG00000234350, ENSG00000234352, ENSG00000234457, ENSG00000234494, ENSG00000234509, ENSG00000234568, ENSG00000234614,
ENSG00000234626, ENSG00000234678, ENSG00000234685, ENSG00000234690, ENSG00000234713, ENSG00000234761, ENSG00000234771, ENSG00000234784, ENSG00000234816, ENSG00000234928, ENSG00000235021, ENSG00000235035, ENSG00000235042, ENSG00000235058, ENSG00000235084, ENSG00000235088, ENSG00000235108, ENSG00000235151, ENSG00000235159, ENSG00000235181, ENSG00000235189, ENSG00000235200, ENSG00000235214, ENSG00000235237, ENSG00000235339,
ENSG00000235354, ENSG00000235361, ENSG00000235363, ENSG00000235366, ENSG00000235371, ENSG00000235489, ENSG00000235494, ENSG00000235513, ENSG00000235525, ENSG00000235636, ENSG00000235663, ENSG00000235665, ENSG00000235681, ENSG00000235685, ENSG00000235734, ENSG00000235790, ENSG00000235811, ENSG00000235857, ENSG00000235861, ENSG00000235888, ENSG00000235910, ENSG00000235943, ENSG00000235944, ENSG00000235945, ENSG00000235988,
ENSG00000236008, ENSG00000236021, ENSG00000236056, ENSG00000236118, ENSG00000236153, ENSG00000236168, ENSG00000236200, ENSG00000236216, ENSG00000236255, ENSG00000236269, ENSG00000236274, ENSG00000236278, ENSG00000236352, ENSG00000236394, ENSG00000236437, ENSG00000236500, ENSG00000236514, ENSG00000236519, ENSG00000236527, ENSG00000236591, ENSG00000236617, ENSG00000236677, ENSG00000236703, ENSG00000236712, ENSG00000236731,
ENSG00000236751, ENSG00000236790, ENSG00000236796, ENSG00000236811, ENSG00000236834, ENSG00000236869, ENSG00000236894, ENSG00000236908, ENSG00000236930, ENSG00000236939, ENSG00000236953, ENSG00000237004, ENSG00000237021, ENSG00000237025, ENSG00000237054, ENSG00000237073, ENSG00000237074, ENSG00000237092, ENSG00000237126, ENSG00000237138, ENSG00000237139, ENSG00000237166, ENSG00000237193, ENSG00000237265, ENSG00000237276,
ENSG00000237294, ENSG00000237298, ENSG00000237301, ENSG00000237352, ENSG00000237361, ENSG00000237380, ENSG00000237419, ENSG00000237436, ENSG00000237438, ENSG00000237460, ENSG00000237499, ENSG00000237525, ENSG00000237530, ENSG00000237550, ENSG00000237557, ENSG00000237623, ENSG00000237687, ENSG00000237728, ENSG00000237747, ENSG00000237753, ENSG00000237775, ENSG00000237786, ENSG00000237797, ENSG00000237833, ENSG00000237879,
ENSG00000237920, ENSG00000237940, ENSG00000237945, ENSG00000237947, ENSG00000237955, ENSG00000237978, ENSG00000237980, ENSG00000237987, ENSG00000238018, ENSG00000238045, ENSG00000238048, ENSG00000238094, ENSG00000238132, ENSG00000238150, ENSG00000238164, ENSG00000238221, ENSG00000238279, ENSG00000238755, ENSG00000238842, ENSG00000239332, ENSG00000239445, ENSG00000239523, ENSG00000239524, ENSG00000239528, ENSG00000239552,
ENSG00000239569, ENSG00000239641, ENSG00000239719, ENSG00000239793, ENSG00000239944, ENSG00000239969, ENSG00000239985, ENSG00000239995, ENSG00000240006, ENSG00000240050, ENSG00000240063, ENSG00000240163, ENSG00000240180, ENSG00000240216, ENSG00000240429, ENSG00000240524, ENSG00000240535, ENSG00000240666, ENSG00000240759, ENSG00000240790, ENSG00000240875, ENSG00000241057, ENSG00000241143, ENSG00000241146, ENSG00000241228,
ENSG00000241439, ENSG00000241456, ENSG00000241473, ENSG00000241621, ENSG00000241641, ENSG00000241690, ENSG00000241777, ENSG00000241859, ENSG00000241907, ENSG00000241990, ENSG00000242041, ENSG00000242073, ENSG00000242136, ENSG00000242154, ENSG00000242156, ENSG00000242162, ENSG00000242180, ENSG00000242242, ENSG00000242244, ENSG00000242308, ENSG00000242337, ENSG00000242444, ENSG00000242573, ENSG00000242640, ENSG00000242727,
ENSG00000242735, ENSG00000242736, ENSG00000242759, ENSG00000242797, ENSG00000243016, ENSG00000243024, ENSG00000243044, ENSG00000243085, ENSG00000243193, ENSG00000243280, ENSG00000243289, ENSG00000243295, ENSG00000243491, ENSG00000243494, ENSG00000243495, ENSG00000243501, ENSG00000243832, ENSG00000244009, ENSG00000244036, ENSG00000244039, ENSG00000244153, ENSG00000244239, ENSG00000244255, ENSG00000244265, ENSG00000244286,
ENSG00000244301, ENSG00000244479, ENSG00000244513, ENSG00000244560, ENSG00000244573, ENSG00000244619, ENSG00000244627, ENSG00000244649, ENSG00000244879, ENSG00000245059, ENSG00000245112, ENSG00000245281, ENSG00000245322, ENSG00000245330, ENSG00000245468, ENSG00000245526, ENSG00000245552, ENSG00000245694, ENSG00000245750, ENSG00000245768, ENSG00000245904, ENSG00000245958, ENSG00000246095, ENSG00000246250, ENSG00000246263,
ENSG00000246283, ENSG00000246323, ENSG00000246334, ENSG00000246560, ENSG00000246627, ENSG00000246889, ENSG00000246898, ENSG00000246982, ENSG00000247199, ENSG00000247317, ENSG00000247324, ENSG00000247373, ENSG00000247570, ENSG00000247699, ENSG00000247735, ENSG00000248015, ENSG00000248050, ENSG00000248092, ENSG00000248101, ENSG00000248117, ENSG00000248121, ENSG00000248209, ENSG00000248227, ENSG00000248249, ENSG00000248275,
ENSG00000248278, ENSG00000248334, ENSG00000248347, ENSG00000248503, ENSG00000248515, ENSG00000248537, ENSG00000248539, ENSG00000248552, ENSG00000248585, ENSG00000248587, ENSG00000248652, ENSG00000248668, ENSG00000248682, ENSG00000248693, ENSG00000248727, ENSG00000248740, ENSG00000248807, ENSG00000248821, ENSG00000248846, ENSG00000248884, ENSG00000248903, ENSG00000248993, ENSG00000248996, ENSG00000249049, ENSG00000249069,
ENSG00000249085, ENSG00000249096, ENSG00000249141, ENSG00000249175, ENSG00000249189, ENSG00000249209, ENSG00000249216, ENSG00000249219, ENSG00000249240, ENSG00000249249, ENSG00000249262, ENSG00000249307, ENSG00000249345, ENSG00000249352, ENSG00000249372, ENSG00000249406, ENSG00000249494, ENSG00000249514, ENSG00000249540, ENSG00000249572, ENSG00000249590, ENSG00000249650, ENSG00000249669, ENSG00000249673, ENSG00000249679,
ENSG00000249738, ENSG00000249740, ENSG00000249741, ENSG00000249743, ENSG00000249773, ENSG00000249846, ENSG00000249881, ENSG00000249888, ENSG00000249898, ENSG00000249996, ENSG00000250049, ENSG00000250061, ENSG00000250115, ENSG00000250129, ENSG00000250145, ENSG00000250159, ENSG00000250191, ENSG00000250222, ENSG00000250264, ENSG00000250299, ENSG00000250309, ENSG00000250316, ENSG00000250330, ENSG00000250339, ENSG00000250344,
ENSG00000250346, ENSG00000250362, ENSG00000250381, ENSG00000250400, ENSG00000250507, ENSG00000250523, ENSG00000250562, ENSG00000250564, ENSG00000250573, ENSG00000250603, ENSG00000250613, ENSG00000250634, ENSG00000250644, ENSG00000250651, ENSG00000250654, ENSG00000250692, ENSG00000250762, ENSG00000250770, ENSG00000250801, ENSG00000250815, ENSG00000250848, ENSG00000250850, ENSG00000250900, ENSG00000250938, ENSG00000250986,
ENSG00000250995, ENSG00000251001, ENSG00000251011, ENSG00000251015, ENSG00000251079, ENSG00000251131, ENSG00000251161, ENSG00000251162, ENSG00000251171, ENSG00000251184, ENSG00000251187, ENSG00000251279, ENSG00000251298, ENSG00000251301, ENSG00000251317, ENSG00000251396, ENSG00000251431, ENSG00000251435, ENSG00000251445, ENSG00000251461, ENSG00000251504, ENSG00000251508, ENSG00000251537, ENSG00000251614, ENSG00000251648,
ENSG00000251661, ENSG00000252139, ENSG00000252190, ENSG00000252211, ENSG00000252284, ENSG00000252410, ENSG00000252719, ENSG00000252839, ENSG00000253047, ENSG00000253049, ENSG00000253105, ENSG00000253111, ENSG00000253120, ENSG00000253125, ENSG00000253126, ENSG00000253133, ENSG00000253186, ENSG00000253227, ENSG00000253234, ENSG00000253261, ENSG00000253265, ENSG00000253266, ENSG00000253269, ENSG00000253320, ENSG00000253364,
ENSG00000253390, ENSG00000253394, ENSG00000253395, ENSG00000253396, ENSG00000253460, ENSG00000253481, ENSG00000253483, ENSG00000253496, ENSG00000253528, ENSG00000253535, ENSG00000253546, ENSG00000253549, ENSG00000253552, ENSG00000253569, ENSG00000253582, ENSG00000253603, ENSG00000253617, ENSG00000253633, ENSG00000253653, ENSG00000253666, ENSG00000253669, ENSG00000253695, ENSG00000253771, ENSG00000253779, ENSG00000253817,
ENSG00000253819, ENSG00000253820, ENSG00000253852, ENSG00000253853, ENSG00000253865, ENSG00000253887, ENSG00000253889, ENSG00000253906, ENSG00000253912, ENSG00000253917, ENSG00000253920, ENSG00000253924, ENSG00000253981, ENSG00000254027, ENSG00000254067, ENSG00000254091, ENSG00000254100, ENSG00000254233, ENSG00000254240, ENSG00000254294, ENSG00000254308, ENSG00000254333, ENSG00000254336, ENSG00000254348, ENSG00000254363,
ENSG00000254483, ENSG00000254489, ENSG00000254536, ENSG00000254537, ENSG00000254554, ENSG00000254607, ENSG00000254621, ENSG00000254635, ENSG00000254638, ENSG00000254678, ENSG00000254692, ENSG00000254699, ENSG00000254713, ENSG00000254725, ENSG00000254732, ENSG00000254792, ENSG00000254842, ENSG00000254854, ENSG00000254860, ENSG00000254879, ENSG00000254887, ENSG00000254917, ENSG00000254924, ENSG00000254929, ENSG00000254979,
ENSG00000255045, ENSG00000255054, ENSG00000255073, ENSG00000255093, ENSG00000255104, ENSG00000255121, ENSG00000255122, ENSG00000255136, ENSG00000255139, ENSG00000255144, ENSG00000255145, ENSG00000255159, ENSG00000255161, ENSG00000255198, ENSG00000255221, ENSG00000255234, ENSG00000255236, ENSG00000255254, ENSG00000255257, ENSG00000255267, ENSG00000255292, ENSG00000255299, ENSG00000255311, ENSG00000255339, ENSG00000255400,
ENSG00000255401, ENSG00000255427, ENSG00000255432, ENSG00000255439, ENSG00000255443, ENSG00000255469, ENSG00000255471, ENSG00000255507, ENSG00000255508, ENSG00000255513, ENSG00000255517, ENSG00000255518, ENSG00000255527, ENSG00000255552, ENSG00000255568, ENSG00000255581, ENSG00000255639, ENSG00000255641, ENSG00000255663, ENSG00000255726, ENSG00000255730, ENSG00000255760, ENSG00000255807, ENSG00000255819, ENSG00000255835,
ENSG00000255864, ENSG00000255872, ENSG00000255885, ENSG00000255900, ENSG00000255921, ENSG00000255958, ENSG00000255966, ENSG00000255968, ENSG00000255992, ENSG00000256007, ENSG00000256028, ENSG00000256035, ENSG00000256044, ENSG00000256083, ENSG00000256100, ENSG00000256128, ENSG00000256155, ENSG00000256164, ENSG00000256196, ENSG00000256206, ENSG00000256209, ENSG00000256263, ENSG00000256280, ENSG00000256311, ENSG00000256377,
ENSG00000256385, ENSG00000256407, ENSG00000256500, ENSG00000256514, ENSG00000256518, ENSG00000256552, ENSG00000256557, ENSG00000256566, ENSG00000256591, ENSG00000256594, ENSG00000256632, ENSG00000256640, ENSG00000256646, ENSG00000256661, ENSG00000256742, ENSG00000256810, ENSG00000256825, ENSG00000256827, ENSG00000256837, ENSG00000256843, ENSG00000256847, ENSG00000256861, ENSG00000256948, ENSG00000256950, ENSG00000256966,
ENSG00000256987, ENSG00000257052, ENSG00000257065, ENSG00000257097, ENSG00000257126, ENSG00000257129, ENSG00000257135, ENSG00000257137, ENSG00000257155, ENSG00000257221, ENSG00000257228, ENSG00000257252, ENSG00000257275, ENSG00000257287, ENSG00000257303, ENSG00000257327, ENSG00000257336, ENSG00000257341, ENSG00000257345, ENSG00000257355, ENSG00000257379, ENSG00000257390, ENSG00000257433, ENSG00000257476, ENSG00000257477,
ENSG00000257488, ENSG00000257489, ENSG00000257514, ENSG00000257526, ENSG00000257545, ENSG00000257718, ENSG00000257763, ENSG00000257767, ENSG00000257800, ENSG00000257808, ENSG00000257818, ENSG00000257839, ENSG00000257921, ENSG00000257953, ENSG00000257989, ENSG00000258017, ENSG00000258048, ENSG00000258082, ENSG00000258101, ENSG00000258120, ENSG00000258125, ENSG00000258130, ENSG00000258168, ENSG00000258186, ENSG00000258230,
ENSG00000258256, ENSG00000258271, ENSG00000258285, ENSG00000258311, ENSG00000258325, ENSG00000258373, ENSG00000258376, ENSG00000258380, ENSG00000258384, ENSG00000258404, ENSG00000258411, ENSG00000258445, ENSG00000258446, ENSG00000258457, ENSG00000258465, ENSG00000258503, ENSG00000258519, ENSG00000258531, ENSG00000258539, ENSG00000258569, ENSG00000258592, ENSG00000258595, ENSG00000258620, ENSG00000258623, ENSG00000258633,
ENSG00000258653, ENSG00000258655, ENSG00000258658, ENSG00000258668, ENSG00000258674, ENSG00000258675, ENSG00000258677, ENSG00000258689, ENSG00000258691, ENSG00000258704, ENSG00000258728, ENSG00000258777, ENSG00000258790, ENSG00000258815, ENSG00000258876, ENSG00000258881, ENSG00000258896, ENSG00000258924, ENSG00000258941, ENSG00000258955, ENSG00000258957, ENSG00000258999, ENSG00000259003, ENSG00000259013, ENSG00000259053
